Set: NALM6
Species: Homo sapiens
Database: Harmonizome dataset DepMap CRISPR Gene Dependency
Link: https://depmap.org/portal/cell_line/ACH-000938
Set type: cell line
Association: gene-cell line associations by sensitivity of cell line to gene knockdown
Measurement: relative cell proliferation

Genes (602):
PTS, TLE4, STMP1, SH2D2A, MMP21, CD79A, CD81, MICU1, NPC2, MYT1L, NPRL2, ERGIC1, GCH1, SYK, ASB3, ZNF644, FAR1, NUDT2, DEPDC5, SSBP2, CLDN10, IGLL1, NLRP12, PARD3B, CBX3,
TOX2, CD19, ITPRIPL2, PRKX, NAT16, TLNRD1, SLC19A1, BRD9, RHOH, ERG, FEM1A, PRLHR, TAF1L, AKT2, GCLC, NLRP4, AGPS, ATP6V0A2, RAD50, OR2T8, SPRYD3, ADH1B, MLLT1, SEL1L, ATF7IP,
ZNF608, NUP37, PAX5, ID3, RUNX1, PDXK, MAD1L1, OR2A14, UBE3A, SMIM11, DCHS1, CD300LB, HMGXB3, NCK1, PF4V1, ATP5MJ, RBM27, PEX14, SVIL, PET100, HABP2, ROBO2, PTEN, PEX7, SPR,
WIZ, PSAP, LTBP2, OR2V1, S1PR5, TCEAL9, LHX9, PIK3CD, EBF1, TINAGL1, POTEC, PKNOX2, ZNF479, NPC1, SND1, EMSY, OTOP3, ATAD3A, PCDHB2, KRTAP1-1, CA6, BEND3, TPK1, KRIT1, PEDS1,
SYNE3, CRYAB, CTDSPL2, ZBTB2, ANO8, CUEDC1, RAB11FIP5, CSRNP3, FOXO1, CCL11, ST6GAL2, CELSR1, IZUMO1, APBA2, KCTD5, OSBPL3, PCYT2, GRM8, MCOLN1, COX16, ADAM7, WNT7A, NCR1, WDR20, ETFRF1,
PLEKHA4, MORF4L1, CCM2, CBLN4, DDX39A, TMEM252, HIF1AN, MPG, SRD5A3, NUBPL, UROS, SLC25A19, IRF4, PIP, ING5, KRT1, ACSL4, CILP, CACNG2, ZDHHC7, HHEX, IQSEC3, BCAN, FLCN, HLA-E,
DNAJC3, SLC5A3, NDRG3, PEX2, MED16, TMEM161B, SELENOI, SLAMF8, ATCAY, EVX1, PCDHB7, SLC22A17, S100A11, VPS26A, HDAC8, MRPL52, GIGYF2, NKTR, RAB3IP, PHLPP1, MAPK14, DENND4A, HYAL1, FLI1, SUPT20H,
ARID4B, ERC2, DUSP18, PEX13, SPG21, PCDH10, DYRK1A, WDR59, PANX2, DOT1L, PKDREJ, OR8B12, SLC39A4, WWC2, ALAD, KSR2, HAT1, KMT2B, DHX29, ARHGAP45, BMP8A, LEF1, MED13L, ECEL1, OOSP2,
SUPT7L, TUBB3, SLC38A1, LAG3, UBE2T, PDGFD, DCLK2, DIXDC1, HS6ST2, COX14, ZNF98, SLFN13, TEX11, USP46, CMTR2, ZC3H4, HEMK1, LZTS1, TAF9B, SPMIP5, MRPS33, OR6Q1, UNK, UBE2J1, MBOAT7,
OR2T29, SLC16A1, SHE, PIM3, HSPB3, MPHOSPH6, MAS1, TLE2, KISS1, OR51M1, TRPC1, SLC30A7, SSH1, BTBD9, DCAF15, PPCDC, MYH3, C6orf118, GPR132, PRKACA, MOK, FTHL17, SLC25A32, ZNF629, SLC13A1,
DCPS, UMOD, NUDT10, CLGN, DTX1, SERPINA10, FANCD2, KCNJ2, KICS2, SHC3, SETD1B, CIMIP7, DNAJC24, PACS1, WDR17, SFRP4, CA9, PTN, FOXL2NB, MYB, ANO9, PUM3, PPM1N, TEKT1, DEFB128,
MTTP, FANCI, OR1J1, BOK, KRTAP20-2, ACAD9, KIF2B, SLC35A4, CRYAA, ADAM19, NLRP13, SCN5A, ACOT12, SLIT3, OR5T1, NAXD, IRF2BP2, PRR12, PPY, NOTUM, KRT23, CNTNAP5, BRIP1, MDM4, CRX,
CST4, SLC6A4, EIF4E2, SNX2, BRSK2, RPS6KL1, SCO2, RARB, TMEM63B, PRELP, SCRIB, DPH6, LPA, OR10J5, KIR3DL3, PPCS, KCNQ5, PEX10, OR10A4, HDHD3, UBE2G2, ASAP3, DAW1, FOXRED1, SPDYE4,
IL4, TAF4, AKAP3, MED13, KIF6, SEPHS1, SLC20A1, MAPKAPK5, CMTM8, LDB1, GNPAT, KIAA1549, SETD7, GML, SCRN3, PDZD4, ERCC4, PSG8, PLEKHO1, DNAJC19, CAB39, ATF7IP2, MGAT1, CBFA2T3, NDUFS7,
FGA, USP34, TBC1D2B, FIBCD1, KAT2A, AGPAT1, OR2M7, LINS1, DERL2, CBFB, TRIM77, FRMD7, ZNF366, CCND3, MED25, CFAP107, GPR20, MAPK3, TEX44, SLC12A2, GOLT1B, DPYSL5, PCDHGA7, HOXB3, TEDDM1,
VCPIP1, ZNF517, MATN4, OR4C12, TSC2, IGDCC4, CDCA4, ZEB2, MEF2C, PHF20, SUN5, KCNIP1, OR10K1, ZNF208, PTPN3, OR5M3, STPG1, OPTC, SUCLG2, EDRF1, TAS2R46, SLIRP, SMAD9, NPHS1, LEO1,
SLC7A1, OR14A16, DRD2, OGA, MED15, TMEM198, UGP2, IWS1, ZNF486, SDHA, SMARCD1, ABCC3, FH, NDN, PEX12, DHX35, GCSH, UPF3B, WASHC3, BAG3, AMBRA1, SENP1, HEATR6, LAMA5, FFAR4,
EZH2, VPS29, PMM2, OR52L1, POTEF, HEPACAM, PKDCC, TADA2B, USP32, ATF6, GOT2, DCTD, EVPL, FASTKD5, ATP1B3, SMCO4, DHRS2, ZNF679, TRIM28, CARS2, KPNA2, MEF2D, PPEF2, RBM12, ALAS1,
MTERF3, HBS1L, GRSF1, NRAS, CEP55, CDIN1, FAM8A1, TRUB2, RFWD3, BRPF1, NLRP8, KHDC4, PRAMEF1, TAAR1, IRX2, NMNAT1, OR2L3, PQBP1, TADA1, MAPK6, NARS2, RPL10L, OR2D2, FBXO22, SYT1,
DARS2, MTERF4, HMGCLL1, MMD, ASNSD1, RNASEH1, UBE2G1, H3C4, WAS, DOLK, ATAD5, NUDT5, CD79B, ZNF329, LIG1, OTUB1, UTF1, CHD8, OR51D1, BICRA, AJM1, VEZF1, AK3, EPM2AIP1, SLC19A3,
PMVK, HMGB4, SAMHD1, MRPS15, COL15A1, ZBTB44, SNX19, CMIP, GJA8, DLD, CHRNE, KIF21B, ZMYND8, NEGR1, NOS1, PRKRIP1, OR8H1, PADI2, JADE1, IRF3, CEPT1, DLEC1, MBNL1, PCDHGB6, PET117,
RGSL1, UQCC1, LAYN, BOLA1, JADE3, ISCA1, WDR4, SLC52A2, OR2M4, THOC6, TFR2, ZNF319, SLC37A1, SSX5, ELAVL1, TAF5L, CEP152, CHD7, DHODH, ATP2A1, UPP2, VMA21, ANO5, PRRG3, IL31,
ACOT11, SEPTIN10, NEU4, HTR1A, NANOS2, TSHZ2, PER2, FDX1, CSRNP1, TIPE3, MRPL47, CACNG6, ZNF268, OR2T5, AMN, MTHFD1, OR4C15, RSRC2, PGP, UBR3, AHDC1, SLC49A4, GBX1, DPH1, ISLR2,
GFUS, GRIK4, ASB15, EIF5B, BCHE, CYP4F12, CEP85, UGT1A9, DRC11, CHRNB2, FANCL, MAPKAP1, UNC13D, RICTOR, EHMT2, OTUD5, POT1, KLF13, MEN1, BBS12, F10, RSPH14, SLC25A26, CATSPERT, EPHA1,
ESM1, MTG1
